Organism: Homo sapiens
Source: Gene Ontology annotations
Aspect: biological process
Evidence codes: IGI genetic interaction

Genes annotated directly (1):
- SLC25A16 (solute carrier family 25 member 16): involved in, IGI with UniProtKB:P38702 PMID:11158296

Further genes annotated to more specific terms (2):
SLC25A42, SLC25A17

GO term: coenzyme A transport
The directed movement of coenzyme A into, out of or within a cell, or between cells, by means of some agent such as a transporter or pore. Coenzyme A, 3'-phosphoadenosine-(5')diphospho(4')pantatheine, is an acyl carrier in many acylation and acyl-transfer reactions in which the intermediate is a thiol ester.
Identifier: GO:0015880
Parent terms: is a organophosphate ester transport; is a nucleobase-containing compound transport; is a sulfur compound transport
Child terms with annotated genes: coenzyme A transmembrane transport (3)
